# response to sucrose (GO:0009744)

Organism: Homo sapiens
Source: miEAA, GO Annotations indirect mature

microRNAs (2):
- hsa-miR-26b-5p
- hsa-miR-375-3p
